Disease: congenital disorder of glycosylation type IIi
Species: Mus musculus
Database: Alliance of Genome Resources disease annotations
Description: A congenital disorder of glycosylation type II that has material basis in a mutation of the COG5 gene on chromosome 7q22.3.
Identifier: DOID:0070261
Synonyms: carbohydrate deficient glycoprotein syndrome type IIi; CDG2I; CDG IIi; CDGIIi; CDG syndrome type IIi; COG5-CDG
Parent terms: is a congenital disorder of glycosylation type II; is a autosomal recessive disease
Evidence codes: IEA electronic annotation

Associated genes (1):
- Cog5 (component of oligomeric golgi complex 5): implicated via orthology, IEA based on COG5 (Hsa)
